Organism: Mus musculus
Source: miEAA, GO Annotations indirect mature

microRNAs (2):
- mmu-miR-129-5p
- mmu-miR-547-3p

microRNA set: rhombomere 4 development (GO:0021570)
